Zellweger syndrome
Homo sapiens, Human Protein Atlas

Genes (12):
PEX3, PEX19, PEX12, PEX14, PEX10, PEX26, PEX1, PEX5, PEX13, PEX6, PEX2, PEX16
